negative regulation of telomere maintenance via telomere lengthening
Mus musculus, Gene Ontology annotations

Any process that stops, prevents or reduces the frequency, rate or extent of telomere maintenance via telomere lengthening.

Identifier: GO:1904357
Synonyms: down regulation of telomere maintenance via telomere lengthening; down-regulation of telomere maintenance via telomere lengthening; downregulation of telomere maintenance via telomere lengthening
Parent terms: is a negative regulation of telomere maintenance; is a regulation of telomere maintenance via telomere lengthening
Regulates: negatively regulates telomere maintenance via telomere lengthening
Child terms with annotated genes: negative regulation of telomere maintenance via telomerase (20)
Aspect: biological process
Evidence codes: IEA electronic annotation; IMP mutant phenotype; ISO sequence orthology

Genes annotated directly (3):
- Mcrs1 (microspherule protein 1): involved in, ISO
- Parp1 (poly (ADP-ribose) polymerase family, member 1): involved in, IMP PMID:26586427
- Tnks2 (tankyrase, TRF1-interacting ankyrin-related ADP-ribose polymerase 2): involved in, ISO

Genes annotated directly: involved in, IEA; ISO (4):
Ercc4, Slx4, Terf2, Tnks

Further genes annotated to more specific terms (19):
Acd, Ctc1, Dcp2, Exosc10, Gnl3l, Hnrnpa1, Hnrnpu, Nat10, Pif1, Pinx1, Pml, Pot1a, Pot1b, Stn1, Ten1, Tent4b, Terf1, Tinf2, Trp53
